Disease: brachydactyly type A2
Species: Mus musculus
Database: Rat Genome Database disease ontology annotations
Description: A brachydactyly characterized by autosomal dominant inheritance of malformations of the middle phalanx of the index finger and anomalies of the second toe that has material basis in heterozygous mutation in the BMPR1B gene on chromosome 4q or in the GDF5 gene on chromosome 20q11 or heterozygous duplication in a regulatory element of BMP2 on chromosome 20p12.
Identifier: DOID:0110965
Synonyms: BDA2; brachymesophalangy 2; brachymesophalangy II; Mohr-Wriedt type brachydactyly
Parent terms: is a brachydactyly; is a autosomal dominant disease
Evidence codes: IAGP association of genotype and phenotype; ISO sequence orthology

Genes annotated directly (3):
- Bmp2 (bone morphogenetic protein 2): ISO from CTD; ISO from OMIM; ISO from ClinVar PMID:25741868
- Bmpr1b (bone morphogenetic protein receptor, type 1B): ISO from CTD; ISO from OMIM; ISO from ClinVar PMID:14523231
- Gdf5 (growth differentiation factor 5): IAGP from MouseDO; ISO from CTD; ISO from OMIM; 1 more
